# MTMR12

Organism: Homo sapiens
Source: miEAA, miRTarBase mature

microRNAs (42):
hsa-miR-1-3p hsa-miR-1252-5p hsa-miR-125b-5p hsa-miR-1297 hsa-miR-181a-5p hsa-miR-192-5p hsa-miR-19a-3p hsa-miR-19b-3p hsa-miR-21-5p hsa-miR-215-5p hsa-miR-26a-5p hsa-miR-26b-5p hsa-miR-3137 hsa-miR-3160-3p hsa-miR-324-5p hsa-miR-338-3p hsa-miR-3612 hsa-miR-3675-5p hsa-miR-3689d hsa-miR-3919 hsa-miR-4465 hsa-miR-4485-3p hsa-miR-4487 hsa-miR-4521 hsa-miR-4795-5p
hsa-miR-486-3p hsa-miR-556-5p hsa-miR-558 hsa-miR-5697 hsa-miR-642a-3p hsa-miR-642b-3p hsa-miR-650 hsa-miR-652-5p hsa-miR-655-5p hsa-miR-664b-5p hsa-miR-6770-5p hsa-miR-6816-3p hsa-miR-6851-5p hsa-miR-6858-3p hsa-miR-711 hsa-miR-7847-3p hsa-miR-8080
